# ZNF43 (zinc finger protein 43)

Organism: Homo sapiens
Source: ChEA3 tissue library, retina
Content: genes co-expressed with the factor in samples of this tissue

Co-expressed genes (300):
ZNF708, ZNF257, ZNF439, ZNF626, ZNF254, ZNF726, ZNF682, ZNF431, ZNF529, ZNF649, ZNF551, ZFP30, ZIK1, ZNF154, ZNF730, ZNF737, ZNF8, ZNF100, ZNF559, ZNF85, CHRNA7, C17orf75, DET1, ZNF93, ZNF226,
ZNF382, ZNF253, ZNF334, DPY19L3, ZNF610, HUNK, ZNF559-ZNF177, ZNF528, NEXMIF, ZNF397, ZNF781, ZNF486, PIK3C3, ZIM2, MSI2, ZSCAN2, PIAS1, ZNF492, RPAIN, ZNF738, ZNF570, ZNF558, ZNF776, IPO5P1, USP49,
FAM227A, RP11-437B10.1, ZNF69, CTD-2554C21.2, TMEM170A, ARMCX4, ZNF418, ZNF606, ZNF833P, ZNF548, CTPS2, ICE2, RRN3P1, ZNF260, WDR72, ZNF826P, CARD8, ZNF785, RP11-255H23.2, DCC, ZNF285, NOL4, STXBP4, EYA2, ZNF677,
USP3, YPEL1, ZNF594, ULK2, ZNF616, ZNF135, ZNF491, CECR2, ZFP14, LINC02210, ZNF814, ZNF614, ZNF681, ARPIN, PCDH11X, KLHL7, ZNF160, ARIH1, MBTD1, LRRC37A4P, TM2D3, ABI2, ZNF546, C21orf91, ZNF224,
MED28, ZNF542P, ZNF587, SEMA6D, LRRC28, ZNF507, SMAD4, ZNF711, ZNF280D, GRK3, SLC4A8, ZNF532, ZNF714, ZNF83, PPM1D, PLCXD1, ZNF286A, ZNF627, ZNF417, UBE2Q2P2, SOCS7, ZNF350, ASXL3, ZNF286B, ZNF283,
ZNF663P, GOLGA6L9, CEP95, ZNF607, BNIP3P27, ZNF567, PAXBP1, ZNF20, LRRC74BNL, INTS6L, ZNF419, FLVCR1, ZNF430, POLI, ASRGL1, PEG3, ZNF207, RP11-382A20.3, PARP6, ZNF420, MIB1, ZNF566, IGF2BP1, ZNF527, ZNF891,
ZNF136, ZNF789, ZNF549, ZNF493, ZNF793, STARD9, SNX6P1, DRAXIN, SECISBP2, ARK2C, HIC2, ZNF443, ATAD5, ZNF790, ZNF605, ZNF709, BNIP3P17, ZNF766, KDM6A, CTD-3018O17.6, TTC3, H3-3A, ZKSCAN2, CBFA2T2, SUZ12P1,
RP11-313J2.1, RIBC2, CEP68, RP11-420K14.2, CTC-325H20.7, HACD3, PAPOLG, VPS54, FARP1, RYR3, L3MBTL1, DRC8, ZNF234, CBR4, SKIDA1, PDE7A, SENP7, NAIP, GDPD1, PLEKHA1, ZIC3, ONECUT1, AC074141.3, PUM2, GREB1,
ZNF568, IRGQ, DACH1, CHRNA1, FAM117B, WNK3, ZNF660, WSB1, INSM1, ZNF140, MYEF2, ZNF583, RBM26, HEMK2, TSPYL3, NCBP3, SUPT3H, GNG4, OSGEP, SRSF12, ZNF585A, CENPV, LINS1, LLNLF-187D8.1, RP11-15H20.8,
ZNF266, SLC7A3, DNMT3A, CDH20, TET3, ZNF273, ZNF849P, ZNF112, ZNF180, POLR1HASP, EPC1, ZNF134, ZNF841, ZNF765, E2F5, GPALPP1, TCF12, TMTC4, ZFP3, NKD1, CRLF3, SPAST, VASH2, MDM4, THOC1,
PBX1, IREB2, TCP11X2, ZKSCAN7, TRIM24, LRRC37B, DACH2, ZNF195, ARL10, RP11-420K14.6, ZNF329, FBXO11, ZNF813, ADAMTS18, ONECUT2, ZNF624, KRABD5, ZFP90, DAAM1, SCYL3, RNF144A, HSDL1, PIWIL2, ZNF763, ZMAT1,
ZNF117, CBLN2, CTD-2561J22.3, KATNBL1, FUT9, ZSCAN12, RFX7, BACH2, ZNF22, GABPB1, KIAA0408, TAOK1, GABRQ, PRR3, POGZ, TTLL9, BMS1P1, GALNT8, FBN3, ARL17B, NUDT11, PAK3, HERC2P9, BCLAF3, CDH7
